Organism: Homo sapiens
Source: ChEA3 tissue library, retina
Content: genes co-expressed with the factor in samples of this tissue

Co-expressed genes (300):
CEP162, KANSL1L, USP37, LRCH3, FER, AGO3, RPP14, GON4L, TET2, HYCC2, ZBTB43, SHPRH, GPR137C, LRIG2, RAD54L2, CDC14A, ZNF268, TRMT10B, CCDC66, ZNF37BP, ZBTB11, CCDC180, GUSBP1, AK9, CEP97,
ZNF623, N4BP2L2, ANGEL2, KIN, TBC1D31, YAF2, USP15, ZBTB37, PAPOLG, GPALPP1, MTHFD2L, ZNF620, XRN1, TYW5, FNTA, ZMYM6, CNOT6L, S100PBP, ABHD18, POLR1HASP, SCYL3, ZNF250, TUT4, RBM48, TMEM161B,
NEU3, ZNF891, ALG10B, SCAF11, TSPAN19, USP6NL, PLG, ZNF660, CCDC171, CSMD3, CEP43, RP11-497H16.7, MTPAP, AFG2A, ZNF713, ZNF717, TTLL7, ATM, KIF27, AC024560.3, TBCK, AFG1L, DDHD1, SENP1, BMPR1A,
PCF11, STK31, VPS54, FAM151B, SNX13, WDR41, RAB3GAP2, PTPN20, GPR83, RP11-111M22.2, RP11-453N18.1, MBD5, SYT16, METTL6, OTUD3, UBE3D, ZNF445, LHCGR, ATE1, MRPS31P5, CHRM5, PPIP5K2, QTRT2, MCM9, KLHL32,
ZNF619, HOOK3, CCDC158, REV3L, BDP1, KDM5A, TTPA, INPP5B, USP54, FRA10AC1, RP11-308D16.2, SEC22A, INTS4, DCLRE1C, SPICE1, HAUS3, SFMBT1, RP11-1023L17.1, CEP135, TEX35, MPHOSPH9, ADCY10P1, ZNF37A, CNOT2, DFFB,
CNTLN, IFT81, ZNF736, PUS7L, RIPOR2, VPS13B, DUSP19, THAP6, CENPC, TIGD1, AKAP19, ANKRD26, AVIL, MED17, GPATCH2, CREB5, INO80D, SFXN2, HINFP, POU5F2, ACSBG1, ANKS1B, AC000367.1, RP11-176H8.1, PAXIP1,
ZNF595, DCHS2, UBXN2A, RP11-124L9.2, C3orf49, ATAD2B, VIRMA, POLR2J2, ZC3H8, LYRM7, CYSLTR2, C2orf92, TAMM41, YIPF4, BBIP1, AGBL3, IRGM, C12orf56, ABCB4, RFTN2, ORC2, GABPB2, SKIDA1, IRAK3, SLC25A40,
NBPF1, WDR89, AC010980.2, C4orf17, HACE1, RSF1, PLEKHA5, MAP3K4, ALMS1P1, CSPP1, TSEN2, CCNT1, PDS5B, CDH9, NAT8, ACER2, ZNF788P, TIMM23B, RP11-484L7.2, ADH6, LPAR6, RP11-157K17.5, NDUFAF6, SECISBP2, MDM4,
PLET1, ZGRF1, ATP6AP1L, LRRTM1, TAF8, FLVCR1, MYO1H, OR5BK1P, AGO4, QTMAN, ZBTB8B, SUGT1, ANKRD36B, PLEKHA1, ZNF292, CLHC1, GPR21, PTAR1, ZDHHC21, UNC80, CFAP44, GK5, SNIP1, GAPVD1, USP33,
PTK2, CD160, TRMT44, ZNF430, NPAT, ESYT3, FBXO48, ACAP2, CCDC38, DENND4C, TBL1XR1, PCDHGA8, ZNF678, UBN2, TMEM67, HLA-DOA, DCAF16, PAK1, MRLN, POFUT3, XKR4, HSPBAP1, ODF2L, HIBCH, AGO2,
FAM231D, CC2D2B, ERI1, SIMC1, INTS8, HMBOX1, RP11-44D5.1, ZNF252P, SEPTIN14, DRC8, LINS1, CROCCP3, SEPTIN7P2, NHLRC2, ZNF273, MTERF1, RP5-1198O20.5, GPR26, RP11-484L7.1, CNTRL, SLC35F4, NME9, NIPBL, MTRF1L, BMS1P2,
ZNF780A, GGNBP1, ZNF527, SRSF12, ZPBP2, MTCYBP14, CEP164P1, SANBR, FCRLA, KAT6B, ZBTB8A, FBXO38, CEP57L1, DDX18, ZNF812P, BMS1P1, TCTN2, SORCS3, CFL1P1, GOLGA2P5, CEP78, DZIP3, ACBD7, SPATA6, KLRG1

Transcription factor: GMEB1 (glucocorticoid modulatory element binding protein 1)
